Organism: Homo sapiens
Source: DisGeNET, all sources
Class: Finding

Score 0.1 to 0.3 (19):
ATP6V1B2, MTOR, HNRNPK, HRAS, KCNH1, KCNJ8, MEFV, PTPN11, SOS1, AIP, ZEB2, ABCC9, SZT2, ATP6V0A2, PIGN, SIN3A, TBL1XR1, GPR101, ASXL1

Disease: Deep plantar creases
UMLS: C1857953
